pyrimidine nucleotide-sugar transmembrane transport
Gallus gallus, Gene Ontology annotations

The process in which a pyrimidine nucleotide-sugar is transported across a membrane. Pyrimidine nucleotide-sugars are pyrimidine nucleotides in glycosidic linkage with a monosaccharide or monosaccharide derivative.

Identifier: GO:0090481
Synonyms: pyrimidine nucleotide-sugar membrane transport
Parent terms: is a nucleotide-sugar transmembrane transport
Child terms with annotated genes: UDP-glucose transmembrane transport (3); UDP-glucuronate transmembrane transport (2); UDP-N-acetylgalactosamine transmembrane transport (2); UDP-xylose transmembrane transport (1); UDP-galactose transmembrane transport (1); UDP-N-acetylglucosamine transmembrane transport (4)
Aspect: biological process
Evidence codes: IEA electronic annotation

Genes annotated directly: involved in, IEA (6):
- LOC107050985 (UDP-galactose translocator-like)
- LOC121106450 (solute carrier family 35 member A4)
- SLC35A1 (solute carrier family 35 member A1)
- SLC35A3 (solute carrier family 35 member A3)
- SLC35A5 (solute carrier family 35 member A5)
- SLC35D1 (solute carrier family 35 member D1)

Further genes annotated to more specific terms (6):
SLC35B1 A0A8V0XUZ9 SLC35C2 SLC35B4 SLC35D3 TMEM241
